Gene set: LINC02180
Species: Homo sapiens
Database: Enrichr library lncHUB lncRNA Co-Expression
Set type: genes whose expression correlates most with the named gene across public RNA-seq samples
Resource: https://amp.pharm.mssm.edu/lnchub/

Genes (100):
- PCOLCE (procollagen C-endopeptidase enhancer)
- ARHGAP28 (Rho GTPase activating protein 28)
- KCTD12 (potassium channel tetramerization domain containing 12)
- DBX2 (developing brain homeobox 2)
- RPS12 (ribosomal protein S12)
- FGFR1 (fibroblast growth factor receptor 1)
- HOXC12 (homeobox C12)
- NXF2 (nuclear RNA export factor 2)
- KANK4 (KN motif and ankyrin repeat domains 4)
- SIX2 (SIX homeobox 2)
- RBM42 (RNA binding motif protein 42)
- UBA2 (ubiquitin like modifier activating enzyme 2)
- TRO (trophinin)
- KMT2B (lysine methyltransferase 2B)
- FGF23 (fibroblast growth factor 23)
- MBD6 (methyl-CpG binding domain protein 6)
- HAUS5 (HAUS augmin like complex subunit 5)
- NKD2 (NKD inhibitor of Wnt signaling pathway 2)
- NUDT4 (nudix hydrolase 4)
- ELN (elastin)
- PRRX1 (paired related homeobox 1)
- RNF122 (ring finger protein 122)
- HAPLN3 (hyaluronan and proteoglycan link protein 3)
- NFATC4 (nuclear factor of activated T cells 4)
- HDAC9 (histone deacetylase 9)
- TWIST2 (twist family bHLH transcription factor 2)
- IHO1 (interactor of HORMAD1 1)
- CEP162 (centrosomal protein 162)
- SLC26A10P (solute carrier family 26 member 10, pseudogene)
- TDRD12 (tudor domain containing 12)
- KCNA5 (potassium voltage-gated channel subfamily A member 5)
- EDNRA (endothelin receptor type A)
- MEOX2 (mesenchyme homeobox 2)
- PLEKHG4B (pleckstrin homology and RhoGEF domain containing G4B)
- TMTC2 (transmembrane O-mannosyltransferase targeting cadherins 2)
- ARHGAP33 (Rho GTPase activating protein 33)
- LHX9 (LIM homeobox 9)
- NXF2B (nuclear RNA export factor 2B)
- LPIN3 (lipin 3)
- MFAP2 (microfibril associated protein 2)
- AHRR (aryl hydrocarbon receptor repressor)
- TRIM28 (tripartite motif containing 28)
- LAMP5 (lysosome associated membrane protein 5)
- USF2 (upstream transcription factor 2, c-fos interacting)
- SLC6A15 (solute carrier family 6 member 15)
- FZD2 (frizzled class receptor 2)
- ARHGEF25 (Rho guanine nucleotide exchange factor 25)
- LSM14A (LSM14A mRNA processing body assembly factor)
- LIN37 (lin-37 DREAM MuvB core complex component)
- COL13A1 (collagen type XIII alpha 1 chain)
- PIGC (phosphatidylinositol glycan anchor biosynthesis class C)
- HOXA10 (homeobox A10)
- TMEM147 (transmembrane protein 147)
- TRIM49 (tripartite motif containing 49)
- ZNF521 (zinc finger protein 521)
- TRIM49C (tripartite motif containing 49C)
- HOXD13 (homeobox D13)
- NRN1 (neuritin 1)
- L3MBTL3 (L3MBTL histone methyl-lysine binding protein 3)
- ADGRA2 (adhesion G protein-coupled receptor A2)
- MEX3B (mex-3 RNA binding family member B)
- COX6B1 (cytochrome c oxidase subunit 6B1)
- SERTAD4 (SERTA domain containing 4)
- COL8A2 (collagen type VIII alpha 2 chain)
- WFIKKN2 (WAP, follistatin/kazal, immunoglobulin, kunitz and netrin domain containing 2)
- LRFN3 (leucine rich repeat and fibronectin type III domain containing 3)
- NTF3 (neurotrophin 3)
- ZCCHC3 (zinc finger CCHC-type containing 3)
- TRIL (TLR4 interactor with leucine rich repeats)
- KIAA1586 (KIAA1586)
- ALX3 (ALX homeobox 3)
- UBE2N (ubiquitin conjugating enzyme E2 N)
- PRRX2 (paired related homeobox 2)
- PPHLN1 (periphilin 1)
- CACNA1G (calcium voltage-gated channel subunit alpha1 G)
- COL26A1 (collagen type XXVI alpha 1 chain)
- HOXC13 (homeobox C13)
- SEMA6C (semaphorin 6C)
- BRF2 (BRF2 general transcription factor IIIB subunit)
- DACH1 (dachshund family transcription factor 1)
- MAGEA11 (MAGE family member A11)
- ANXA2R (annexin A2 receptor)
- SMO (smoothened, frizzled class receptor)
- TWIST1 (twist family bHLH transcription factor 1)
- TBX18 (T-box transcription factor 18)
- PDCD5 (programmed cell death 5)
- RIPOR3 (RIPOR family member 3)
- ZIC4 (Zic family zinc finger 4)
- KIF7 (kinesin family member 7)
- ZNF679 (zinc finger protein 679)
- SAXO6 (stabilizer of axonemal microtubules 6)
- PPEF1 (protein phosphatase with EF-hand domain 1)
- FGD1 (FYVE, RhoGEF and PH domain containing 1)
- C18ORF21
- EMILIN3 (elastin microfibril interfacer 3)
- C1QTNF2 (C1q and TNF related 2)
- HIF3A (hypoxia inducible factor 3 subunit alpha)
- CYP26B1 (cytochrome P450 family 26 subfamily B member 1)
- ZIC1 (Zic family zinc finger 1)
- EDDM13 (epididymal protein 13)
